# epithelial cell differentiation (GO:0030855)

Organism: Mus musculus
Source: miEAA, GO Annotations indirect mature

microRNAs (99):
- mmu-let-7b-5p
- mmu-miR-106a-5p
- mmu-miR-10a-5p
- mmu-miR-10b-5p
- mmu-miR-1191a
- mmu-miR-1195
- mmu-miR-124-3p
- mmu-miR-125b-1-3p
- mmu-miR-125b-5p
- mmu-miR-1264-3p
- mmu-miR-126a-3p
- mmu-miR-129-5p
- mmu-miR-139-5p
- mmu-miR-141-3p
- mmu-miR-142a-5p
- mmu-miR-146a-5p
- mmu-miR-150-5p
- mmu-miR-15a-5p
- mmu-miR-16-5p
- mmu-miR-17-3p
- mmu-miR-17-5p
- mmu-miR-181a-5p
- mmu-miR-185-5p
- mmu-miR-1896
- mmu-miR-190a-5p
- mmu-miR-1943-5p
- mmu-miR-1948-3p
- mmu-miR-19b-3p
- mmu-miR-200a-3p
- mmu-miR-203-3p
- mmu-miR-206-3p
- mmu-miR-20a-5p
- mmu-miR-20b-5p
- mmu-miR-223-3p
- mmu-miR-24-3p
- mmu-miR-26a-5p
- mmu-miR-27a-3p
- mmu-miR-27b-3p
- mmu-miR-298-5p
- mmu-miR-29b-3p
- mmu-miR-301b-3p
- mmu-miR-3061-3p
- mmu-miR-3062-5p
- mmu-miR-3078-5p
- mmu-miR-3082-5p
- mmu-miR-3089-5p
- mmu-miR-31-5p
- mmu-miR-324-5p
- mmu-miR-326-3p
- mmu-miR-329-3p
- mmu-miR-338-3p
- mmu-miR-339-5p
- mmu-miR-340-5p
- mmu-miR-342-3p
- mmu-miR-344d-3p
- mmu-miR-344e-3p
- mmu-miR-3473a
- mmu-miR-361-5p
- mmu-miR-362-3p
- mmu-miR-369-3p
- mmu-miR-374b-5p
- mmu-miR-377-3p
- mmu-miR-381-3p
- mmu-miR-410-3p
- mmu-miR-466b-3p
- mmu-miR-466c-3p
- mmu-miR-466d-5p
- mmu-miR-466f-3p
- mmu-miR-466h-5p
- mmu-miR-466i-3p
- mmu-miR-466i-5p
- mmu-miR-466j
- mmu-miR-466k
- mmu-miR-466l-3p
- mmu-miR-466l-5p
- mmu-miR-466m-5p
- mmu-miR-466n-5p
- mmu-miR-466p-3p
- mmu-miR-490-3p
- mmu-miR-494-3p
- mmu-miR-499-5p
- mmu-miR-5114
- mmu-miR-539-3p
- mmu-miR-539-5p
- mmu-miR-665-3p
- mmu-miR-669m-5p
- mmu-miR-694
- mmu-miR-706
- mmu-miR-709
- mmu-miR-741-3p
- mmu-miR-742-3p
- mmu-miR-758-3p
- mmu-miR-759
- mmu-miR-804
- mmu-miR-875-3p
- mmu-miR-876-5p
- mmu-miR-882
- mmu-miR-92a-3p
- mmu-miR-93-5p
